Relations of Homo sapiens CLIP1 in MSigDB transcription factor motif sets, through Pathway Commons

CLIP1 has its expression controlled by CEBPB; CEBPD; ESRRA; MAZ; MYOD1; REPIN1; RORA; SP1; TFAP4; UBP1.